Organism: Homo sapiens
Source: Harmonizome dataset ENCODE Transcription Factor Targets (part 4 of 4)
Set type: transcription factor
Association: target gene-transcription factor associations by binding of transcription factor near transcription start site of gene
Measurement: transcription factor DNA-binding by ChIP-seq

Genes, continued:
KIFC2, IL10RB, EGLN1, EWSR1, LHFPL2, GNAL, KCNMB3, LSM14B, OR11H4, ANO2, DOK7, AK7, CKB, DEFB128, OR2W5, CD274, HPSE, HTR3B, ATMIN, G3BP2, MRPS34, FRMD8, ANAPC13, BST1, ANGPT1,
EHMT2, LINC01963, DAB2IP, PUS7, RBM5, GLTPD2, RAB39B, EIF3E, MIR3198-1, DNMBP-AS1, C1orf52, FAM24B, KDSR, MIR320B1, MIR298, PLCG2, MRTO4, RBM41, CCDC172, HEMK2, MTRF1, CCN1, CCDC116, DPM1, MPP7,
RASEF, JUN, PTPRQ, GALE, ERAL1, CARD11, MIR3162, CLN3, GDPGP1, ANKRD30BL, ERP44, BBS2, NDUFAF5, MIR598, ARMCX3, AKAP8L, LOC100132146, FHOD1, NPHP4, EIF4G3, CBLL1, LOC389705, FGFR2, NEXN, ATP6AP1,
NDUFS2, MIR623, ATP6V1G1, LRFN4, KLF11, GSTT1, RBM3, FPR2, LELP1, FRMD4A, FKBP4, PHEX, PLSCR5, RAD23B, RIOX2, RAB25, MRPL48, FUT8, PTPRN, FIBIN, PSMC3IP, ATXN10, GK5, FGB, BBS1,
MIR126, RAPGEF2, NAT9, PGM1, C1orf185, BACC1, CASP6, PGBDF, RANBP9, LOC339803, LIG4, AKNA, BRD4, B4GALT1, CSH1, CENPS, EOMES, AIF1, MIR4739, LAMC1, MIR1249, CPEB3, GTF3C6, CAND1, MACROD2-AS1,
DPEP2, HORMAD2, CLIC1, COL4A2, ARL6, ANKRD28, GCDH, PXDC1, CCL22, KCNIP4, KCNJ6, DENND1C, IER5, GLMP, DAPK3, PHLPP1, MFSD6, CXCR4, PNOC, FKBP7, HMGN2, HOXC4, COQ9, ITGAX, ETV5,
KLHL38, CD47, MEX3C, EHBP1, ERICH1, CYP39A1, MED9, MIR3652, LOC283194, GJA1, DNAJC5B, INVS, KRTAP21-1, OR4D1, ABHD15, H2BC11, PRKCA, NDUFA6, GYS1, MMP10, GPHN, ELK4, OPCML, GNPNAT1, ADSS1,
BPGM, C1orf220, ACTR8, MUC15, MSL1, MELTF, NEGR1, HSPA8, LOC100499484, GSTA7P, LINC01600, CPTP, MIR889, PBDC1, MIR4741, GMEB1, DCLRE1A, HDAC8, CAPN8, PALB2, CDKN2AIP, NUP85, FCHSD2, PEX19, NINL,
MIR3913-2, NADK2, FSTL3, PSMB2, NFKBIE, RIPOR1, ALG6, KMT2D, MIR4513, POFUT2, PLD1, HPSE2, MIR142, PXN, CABYR, IPO4, KLHL20, LOC285768, PCDH12, LOC100507462, RBAK, NEK4, FLJ37035, FAM120B, MYCBPAP,
PSMB3, LOC399815, BABAM2, KAT7, CSRNP3, MAGI2-AS3, ACADSB, OR2A2, ACCSL, PPIF, ALG12, FAM76B, MIR626, C2CD4C, ISY1, ANXA11, EMCN, DCX, GCNT2, LPA, IFITM1, MIR561, COL5A2, PES1, NCAM2,
CDK17, DZIP1, KYNU, ARTN, PUF60, DENND4A, LMTK3, NUFIP1, MIR519C, CPO, CCDC91, NUP160, FGFR1OP2, SAMTOR, CD69, RAN, CMSS1, AMBRA1, LMTK1, C1RL-AS1, MIR152, C6orf136, POLR3H, IRF2BP1, DPCD,
REV1, MND1, RAB30, MPDU1, C11orf68, CCDC43, HSD11B2, MTPN, D21S2088E, ATP2A1, LOC253573, GLS, AK8, HSDL1, FBXW7, PRSS23, IFI44L, ADD3, CUL1, HOXA11-AS, CAVIN1, FZD3, EBF1, CDC42, PHYHD1,
GEMIN7, FBXL3, REPIN1, PHGR1, PPOX, CUL9, IP6K3, HSD17B1, DCAF13, NTS, KRR1, GNL3, AARS2, LOC100289495, FAM221B, ZBED11, PHF12, ARRDC3, GPR75-ASB3, ANKHD1-EIF4EBP3, COL9A2, NHLRC3, CHURC1, KLC2, C9orf78,
IFT74, NUDT15, MOGAT1, LGR5, IGFBP3, GPN1, POLE3, ATPAF2, HMCN1, MYL6B, EBNA1BP2, KAAG1, CCRL2, CDC42EP1, DLG4, APRT, RACGAP1, MPV17, ARMC5, HOXA11, RAB28, CBLB, MRE11, CCDC112, PYCR3,
ARHGAP9, NDUFAF4, DNAJA2, ANKRD46, MAPK1, NFKB2, MARK2P9, PHF5A, CXCL5, CTTN, GCA, FDXACB1, MYO1F, DCAKD, ABR, CDC25B, PTAFR, FAM32A, IRF3, RAB10, GAGE4, LRRC75B, CASP1, NPAT, RAP2B,
NLGN4X, MRPS35, KRTAP10-6, MIR4761, MRPL17, GNB4, TRAPPC14, NUDT7, NEK5, ME3, GGH, DHRS1, COCH, DNAJC25-GNG10, CTSZ, CENPB, PIGL, PCYT1A, LOC100132111, NRDE2, CILP, H2BC13, NEURL1, PDHB, MAPK9,
MRPL32, GATB, INPP5E, GPBP1L1, KLLN, PRDM15, GABRR2, DSE, CDC42EP2, C19orf53, HRCT1, LINC02694, FCGRT, CDKL4, OR51G1, HSD11B1, ITGAL, COG4, CLCN7, MIR517B, ID1, HNRNPK, CCDC38, GCKR, EIF4E2,
NONO, BMPR1A, MMP28, PKMYT1, GUCY1A2, GDI2, RASIP1, LRRC15, G6PD, CD164, PTPDC1, PFN2, DNAJC25, PTTG3P, LPP, CAMTA1, KLK13, ANKRA2, CHP1, KITLG, CENATAC, NMRK1, ARPC5, PATZ1, CLCA4,
FABP6, PTPN7, DNAH6, POU6F1, SNHG28, IQCN, MMP15, BCL2A1, RFTN1, GOT1, HERPUD2, UQCC6, AXDND1, ANKRD63, PPIL3, LPXN, CATSPER2P1, FADS3, H2BC14, PPM1K, GGT7, GET4, CDX2, GDE1, GCC1,
LINC00324, AVPR1A, IMMP1L, BLZF1, FOCAD, DAZAP2, FLVCR2, NT5C1A, LINC00526, TNFRSF10A-DT, LPIN3, AGPAT5, FKBP10, LRRC52, DYNLL1, PHIP, CDK5RAP2, MGRN1, CCDC25, KCTD10, PRDM10, CORIN, MIR4470, CDK4, CLIP2,
KCNK1, OR1S1, PPME1, MIR4733, KIFC3, DNAJC24, MRPS21, IGFL4, KDM5B, LOC100499194, C3AR1, CSK, LYG1, CD247, FYTTD1, CMTM8, MKRN2, LINC00304, HERC4, BRD9, MRPL57, CREBL2, ALDH18A1, CLUHP3, CYBC1,
PRDM4, DANCR, ADAMTS19, MCUB, NEFM, FLJ33581, MIR4713, RAB3IP, JARID2, DLK2, EBI3, DIP2B, MTFR1L, MIR5047, NAB1, LOC728743, CASKIN2, IGSF9, EMP3, AP1AR, MC5R, OR7E37P, DLEU2, MAML1, MOS,
CREG1, EIF5A2, KIF2C, PAN2, NME2, PPP1R9A, ESRP2, GPR155, FDPS, GAMT, AATF, CYB561A3, RIDA, CHST7, MSRA, BTK, LSG1, POLR3K, CIITA, BTN3A3, RAB11FIP1, MIR1914, ARL14EPL, DNHD1, GRK5,
ATXN7L3B, AAMP, GSS, LOC100289561, PIERCE2, OSR1, MIR4530, EVL, EIF3J, COPS9, GPD1L, DNAI1, PRSS37, LINC00102, LANCL2, DDHD1, CTU2, MTFP1, LINC00112, DTWD1, HAUS3, KRT8, CIAO2A, KLHDC8B, DUSP13B,
CEP97, LINC03042, RAB6A, PRKCSH, APBB1IP, AHSA1, MIR504, GPR156, NME3, GAN, ING1, CTU1, OPN1SW, CPLX1, PF4V1, PTPN18, LINC00475, CREB3L4, TEKTIP1, DPYSL5, MICAL3, CFAP44, POLR3G, RAB3GAP2, CDH8,
GAB1, AGR3, IMPDH2, KCNJ18, MIR302D, PPP1R16B, HSPA6, F10, FEM1B, MS4A1, PHGDH, ITGA2, MAEA, AKT1S1, PRMT6, LYSMD4, DSTN, EDEM3, ELMOD3, LSM11, GTF2H2, EOLA1, DUSP5, AMDHD2, CUL2,
MCTS1, MORC2, PHB1, SAXO6, CLEC4C, DDX55, PAK2, LYRM2, LIPA, GTF3C1, MED1, BRMS1, MRPS17, CEACAM5, CXorf38, MKRN1, AQP11, RBSN, LRRCC1, FBXO24, H2BC7, ARSK, CENPH, LARS1, CCR8,
PAGR1, DEPP1, EEF1AKMT1, SACK1H, GNS, AQP7, B3GNT2, CNNM3, MTO1, MIR30A, POLR2H, POR, ASAH2B, PKIB, LOC643339, NUDT9, P2RX5, DTD1, KRTAP10-7, LAMTOR1, PYCR2, CCDC6, MIR1266, DESI1, KDM4D,
LGALS9, METTL17, H2BC3, CCDC126, PUSL1, FMO1, PDIA4, GPR176, MIB2, HMGB3, NDUFS8, CCNB2, CLU, PYGM, OTOR, TESMIN, NHEJ1, ADGRG5, HSP90B1, CHMP2A, C20orf144, OGDH, FEM1A, PLEKHF1, PEX10,
MIR4734, DSCR4, IDH1, LRRC17, LYRM7, BCL2L2, CMBL, BIRC3, BRF1, CASTOR3P, CMTR2, IFT20, EIF1B, GPR39, RALA, FOXP4, PHF14, OGG1, MAF, JAZF1-AS1, HAMP, ATPAF1, DLST, ARHGEF25, MIR548H4,
GOLGB1, MIR3928, MRPS18B, CDK9, AS3MT, LHFPL5, AKR7A2, LGMN, MALAT1, OR5J2, ARHGAP19-SLIT1, LEKR1, CASP2, PPP6R2, RAB34, FAAH, NPM3, C1orf53, MGST1, MKRN3, BCS1L, MIR4531, EAPP, RANBP3, MIR33B,
PEX11A, APOBEC3D, NAIF1, DHCR24, PLAUR, CATIP, ETS1, PAPPA, OR6C1, AKAP17A, GADD45B, PLPPR1, ARCN1, FTH1, PIP4K2A, DYNLT1, HDX, ITGA2B, NAP1L4, LOC100132781, MIR1915, CHD3, MYADM, A2ML1, PDCD1LG2,
MCU, AKAP11, LINC00339, IRX3, COG2, ME1, CEP57, CARD16, GCH1, BTG1, MICAL2, MVD, MIR1276, PPA1, PLPP5, LIPI, DHRS3, NFRKB, FHL3, EXOC7, DLX1, GOLPH3L, DNAJA1P5, CCDC175, FKBP1B,
LOC100130417, AP1S1, DTWD2, C1orf174, CLEC4F, NSMCE2, FXYD3, BAIAP2L1, CHMP3, CHERP, PTH, PFN1, DUSP9, CDX1, NOP53, PRX, PANK2, OXR1, CD24, BCAR3, METRNL, MSTN, FBXW10B, FMNL3, GLUD1,
ADD1, REG1A, EDEM2, MIR4429, ADRM1, LIAT1, AJUBA, OR4M2, POC5, ASNSD1, GLIPR1L1, LRRTM2, PALM2AKAP2, BATF2, CANX, NIPAL3, DDX47, RERG, NAA50, ADCY9, GNPTAB, MIR130A, DEFB110, EIF2B2, CEACAM1,
CYP1A2, LOC100130451, FCF1, MAP2K6, CPPED1, PTGIR, PIGZ, CCDC124, ARHGAP40, PDGFA, KIF4A, DRD1, CMTM6, ERV3-1, PTH2R, NCMAP, MIR761, LINC00410, RIMOC1, LZTS2, PCK1, LOC284865, PCGF5, ALKBH8, C8A,
COLEC12, PPM1N, GUK1, PSG10P, MIR1287, RAB3A, GCNT7, PCNX2, C16orf89, OSBPL6, CDC27, FADS2, PIP5K1A, KPNA4, CYSTM1, IVNS1ABP, ARRB2, OR51D1, DKK1, MSMO1, BAGE, BTC, NAV1, MIR330, PDCD7,
ALG3, KLF15, PRCP, MRPL18, MIR548W, ANKRD13B, GDPD5, C10orf53, DNAJC27-AS1, PGCKA1, MAP3K10, ASIC4, CDKN2A-AS1, FAM209A, KLF3, KRCC1, PHF24, FTMT, RECQL4, HEXB, P4HA1, IFIT2, FNBP4, LGALS3BP, LINC00161,
GHRHR, PTCD2, GCSAM, ODC1, MSX1, ORC1, MIR4453HG, PLTP, GIN1, PTEN, H3-3B, APEH, CHRNB4, IVD, KCNRG, KLC4, REPS2, MYLIP, RTL10, HAPSTR1, NGRN, CARS2, MIR4666A, FAR1, FHIP1B,
DPP9, BTBD7, EIF1AX, CFLAR, PKP4, PODNL1, CCNL1, FOS, PALS2, OR52N5, MLLT11, KLHDC10, H3C8, FGD3, DLX2, MCRIP1, CHRNA1, FSCN2, ABCA13, ADGRE5, DICER1, FAM167B, LTB4R, LUZP1, ACIN1,
CSNK1A1P1, ABHD11, PARL, CDON, IL6ST, MOGAT3, MB, NCOR2, KIF20B, NIPSNAP2, GPSM3, KPNA1, NUAK1, NEK3, MIR3978, MYO1D, ANKRD11, MIR3150B, MGC72080, MIR483, MGC2889, ATF4, FLJ45079, CIZ1, POLE4,
PMVK, DPY19L1, MAML3, OAS3, PCDHA10, KCNA1, CFLAR-AS1, PPA2, MICU2, ANKRD10, RBM25, MRPL58, CD53, CNOT4, PDK2, MID2, CHRAC1, ABHD12, LOC284798, MYD88, KRT26, CRY2, OR52A5, GNG11, ARHGAP11A,
IDE, GPAT4, INTU, BNIP1, ATP5F1D, BPIFA1, MIR3199-1, ENAM, GLYATL1, IKBKG, CD300LG, MAPK1IP1L, LINC01621, CALR, COL4A6, OR4K17, CIB1, BMS1P4, GUSBP1, AKIRIN1, BORCS7, COA7, LOC401463, MEAF6, AGMAT,
RCC2, LAGE3, PPP1R7, HMOX2, CPNE9, MIR4775, PCDHA5, CPNE7, MEP1A, PHOSPHO2, EIF4A2, AP5S1, ELF3, ISCA1, PLEKHO1, KANK1, CP, CCDC117, FHIP2A, PFDN2, EGOT, MEX3B, DMAC2, MIR1307, RBM12B,
DLL1, KIF3C, DNAJC22, LOC645434, NLRC5, CELA1, CCDC59, MPHOSPH8, POLN, MIR921, DNAAF8, FBL, ECPAS, ACOT9, LGALS3, ITGA5, PGBD4, PPP1R3C, ASB8, H4C2, CSNK1A1, GSN, CCT6A2P, CCDC88C, CFAP298,
MIR3613, KIFBP, RALGDS, ANXA2P2, MRPL36, E2F5, GAD1, POLR1C, MYBPHL, CCDC78, NFATC2, RBM10, BCO2, PARP2, LDLRAD3, GLYR1, HOXD4, RBM43, LINC01465, PPP4R2, NME8, HLA-DRB6, FBXO31, SLC66A3, FNDC8,
TEDC1, ESS2, MGAT5, PTX3, PPP1R3D, DNAAF9, POLR2G, NR0B2, OCSTAMP, AIP, KCNB2, CCDC90B, ADRA2B, GPC5, MT1H, ANGEL1, NPAS2, KDELR2, RBM48, PHKG2, CYP46A1, EYA3, GTPBP10, ASAP2, BHLHE23,
GPR107, IL17RB, NR4A1, EPC1, CLDN25, PRPF8, NHLH1, EIF4EBP2, ITPR1, MUC20, KRT17, CTTNBP2NL, APPL1, MFSD8, ARL4D, NFIB, CD58, CH25H, LOC284950, GTF3C2, YJU2, H2AC8, LSM6, EHHADH, HIPK1,
PMPCA, CCER2, GABRG2, CERCAM, MAFG-AS1, DSCR8, KIAA0408, ALDOC, BNIP3, LOC100505715, NDUFAF8, PDP2, ACOX1, LPO, PSMB1, EIF2B1, AASS, PCDHGA10, AASDHPPT, CYB561D2, MED30, MANSC1, NUDT4B, MIR25, BRCA2,
MROH7-TTC4, GRTP1, DOC2B, CBFA2T3, CLSTN3, OR2Z1, PNP, LTK, KLHL26, PM20D1, MTHFD1L, HFM1, RALGPS2, GPATCH1, AMIGO2, PELP1, EPSTI1, LCNL1, DRC8, MAST2, OR1J1, FBXO11, GPCPD1, PRELID2, IL7,
ABCC5, ADAT2, ADGRA3, RAB24, HULC, PBX4, MCOLN1, PPRC1, RASSF8, MTERF4, IDS, FAM218A, CACFD1, GNGT2, MLF1, FTSJ3, NLRP6, ARHGAP12, ANKRD34A, POLR2J4, MS4A5, RASSF10, DENND6B, MBNL3, PLEKHN1,
COPE, PARS2, CRYGS, BOD1, ASB11, MIR4258, TAFA2, NRAD1, ATP1A1-AS1, MYOG, ARNT, ID3, C1orf198, PRAM1, OSBPL1A, DPP3, KMT2E, CLECL1, CAP2, MMP27, FAM117A, LOC100507250, REEP1, LOC100128682, PCP4,
FUBP1, CIRBP, INO80D, DUSP14, HSD17B2, HBEGF, MIOX, EIF3D, TIMCC, OR14I1, FOXC2, CCDC83, BAHD1, PI4KB, SGF29, PPP4R1, MAGEB16, CYB5D2, ANGPTL8, DUSP21, SLC49A4, LINC01011, MGAT4C, DBT, MIR4705,
DOK2, MMRN2, CCKBR, BTN2A3P, GNL3L, GARRE1, GPALPP1, RBM23, C1orf226, POLR2I, GAR1, POLR2J3, DCST2, NREP, PRG2, CLIC4, H2BC20P, C19orf73, MIR3936, CSE1L, MAP1S, PRTG, ANK3, PADI6, LEPROTL1,
APBA3, CEP78, ABTB1, ADAMTS5, CFAP418, FOSL1, PRR19, PKD1, NUFIP2, PWWP2A, ASCC2, OR10K2, GLS2, ART1, HPDL, EIF5, FAM117B, CDK1, PLOD2, ARGLU1, ENC1, NR2C2AP, MIR1915HG, MRTFA, ARHGAP39,
CHRNA4, GALNT16, PIM3, PARP4, LOC339666, OR5D18, POLR2B, CDK5R1, POP4, CNNM2, MBIP, CTSV, LARGE1, LRP2BP, PMM1, ELMO2, PPY, GTF2F1, KRT39, NUP155, HSPE1-MOB4, LRRC20, ATP5PO, FSCB, KBTBD6,
PPIE, MBL1P, RERE, NMBR, H3C11, ADARB1, HESX1, FAM185A, AP3M1, GBF1, AGO4, TLNRD1, MLEC, MTRF1L, COX6C, EZR, CDC42EP5, PAK6, ERLEC1, FOXN2, MED31, MIR548J, KLHL10, MIR638, PLGLA,
EPHA10, MIR3622B, ERGIC1, HSD17B11, COG5, CTSC, MIR3189, DCAF15, C4orf36, PLSCR2, ENOSF1, NRON, PPP1CA, DLL3, CFP, HINT2, FYN, MRPL50, CYB5B, GAS5, FBXL2, IGF2R, LCN12, KGD4, CD3D,
BTF3L4, HNRNPUL2-BSCL2, CHRM2, NELFA, CDV3, VPS50, ABTB3, ISLR2, LOC389247, DNAJC10, GSDMC, EVPLL, CCDC134, E2F2, BIRC7, ELN, ELOVL1, DVL3, NXPE1, ICOSLG, GTPBP3, MIR149, GINS4, LINC02817, DUSP1,
NDUFS3, GDAP1L1, METTL23, BLOC1S2, MPDZ, MIR632, FZD9, FBXO30, H1-10, DHTKD1, CLCC1, HIGD1A, DPRXP4, MRPL19, FUNDC2, POP1, PCBP1, PSCA, LOC400548, C11orf58, MED14, KDM1B, CPNE6, KRTAP5-9, LPAR5,
LINC01816, NPRL3, METTL26, KANSL1L, GJD3, CLHC1, LOC648044, NLN, CAMTA2, PEPD, HCG18, PEX39, CX3CL1, EDC3, DDX50, OR56A5, PRKACA, AMFR, KIF1C, PEG3, CUL7, LINC00312, KLHL21, CEP85, ALKBH1,
OR8G2P, GTSE1, FAM133B, RABL2A, DNAJC17, LTAP1, ANKMY1, SACK1B, PIEZO1, CABIN1, DRAM1, OR4N5, AGRP, MIR3141, MIR564, CHCHD1, AIFM2, MIR9-1HG, PRDM9, DGKI, AASDH, CIART, PRR23C, RUSF1, LOC652276,
PSMD5, CD3G, PALM3, HOXB7, CSF3, PLAAT2, INHBC, PABPC1P2, CCT7, CKS1B, PNKD, BLOC1S5-TXNDC5, EDC4, PABIR3, MMP3, CASQ1, MIR762, CLDND1, MAP4K5, ARPIN, APOC1P1, PAWR, FBXO46, CCDC138, C2orf42,
DET1, FGF18, APOBR, C1QL1, TMEM266, ETF1, RASSF3, JMJD7-PLA2G4B, KIAA0232, PDE4DIP, PCED1B, ITM2C, MRC2, LINC00293, NME1-NME2, PAN3-AS1, AFF2, MIR302A, FLT1, LINC00242, NUF2, DUSP3, CTDP1, OR6N2, EMG1,
H4C11, KCTD15, MAGEH1, NUDT16L1, PRTFDC1, MIR4703, GNB2, GP1BB, AP1G2, PCNX3, CCT4, CXorf58, ACKR1, PPARGC1A, CRISP1, PEX6, GPM6A, KPNB1, IK, DHX37, ALG13, INTS12, FBXO2, LOC100132215, MAP3K21,
CSNK2A2, TMEM268, PIGW, OR7G3, HOXB6, CBX4, MIR4684, MIR654, MYO1E, IGF2BP2-AS1, PDS5B, PRR14, FAM171A1, AARS1, COL9A3, NSUN3, NCK1, COL5A3, LRWD1, PHF10, MTRFR, ITGB8, GUCA2A, MARCO, MED25,
LOC648987, C1QTNF9B, HELZ, ALKBH2, MIR4486, JCHAIN, HTT-AS, OR2F2, GRXCR1, PDXDC1, LOC143666, GSC, CCDC73, EXOC8, MMS22L, PPP2R3B, ADAM5, FCMR, NDFIP2, NACAD, GAP43, MTMR10, CAMSAP2, PFKFB3, OR2AK2,
ANKRD31, BCAT1, MAST1, AVEN, PNMA8A, IGSF21, NAPG, LOC100507424, LOC729609, EHD4, CENPK, PMF1-BGLAP, CREBZF, AKAP14, AUH, ADAMTSL1, ANO6, P2RY4, FDFT1, PSPC1, CDC26, AHSG, ALKBH4, PIBF1, LMF2,
KRT7, LOC100505549, ABCB10, OPTN, RELL2, MTMR14, COX16, OTUD7B, LOC100130093, NIP7, FBXO38, CHD1L, LYPD3, BMS1, PARP12, FPR3, ELP4, PEAR1, LOC728175, POLD2, ATRAID, DDIT4L, NDUFB9, CDH13, CYP4F11,
AMD1, POFUT1, CEBPZ, CYBB, COQ8A, FLJ44511, ETFA, GLMN, DHRS11, PTRH2, DOK4, DNMT3A, SHFL, DNAH12, PCMTD2, AGPAT1, STN1, OR5AN1, PLCZ1, FPGT-TNNI3K, ECH1, AICDA, LY75, RASGRP3, LURAP1,
LAS1L, CPED1, EPC2, BUD31, MIR1296, FAM181A, BMP2K, DDX52, DAW1, HLCS, ACOX3, NOXA1, MEST, CNPPD1, LOC100134368, PNKP, P3H2, C1orf159, LOC284837, DIAPH2, OXA1L, EGLN2, CAMLG, KATNA1, BBC3,
MIRLET7BHG, NSDHL, IGFBP4, MAU2, MYSM1, LOC100132352, ITIH4, NR1I2, ACVR2B, ANLN, MTPAP, C19orf33, PTH1R, ADIPOR2, HK2, HCAR3, CCDC159, LINC00426, C8G, MSRB1, MIR4729, IFRD1, CFH, NT5M, DOCK7,
PTTG1, MIR1179, PCDHGA4, PRXL2B, PKN3, IRS2, MIR326, MIR320A, ALKBH5, EPCAM, CCT8L2, CWF19L2, GPR20, STMP1, HIVEP1, C19orf12, JMJD1C, LOC284632, PIK3IP1, IL24, CFAP61, HSPB6, MRPL23-AS1, ADPRM, PIAS4,
KIF13B, DMAC2L, CDCA5, EIF3H, ATG4A, CYP20A1, LINC02389, COMMD10, NEURL4, ALDH1L1, PGAM1, PNO1, CNOT6, ASNS, OR5M9, COMMD3, GAL, MIR96, ALG11, PSMA2, MMD, CHIT1, MIR1282, KATNBL1, MIR3178,
CCDC8, GSG1, BAG1, CDCA3, MYOT, MIR339, PRM1, CHAF1A, KNTC1, DEFB133, P4HA3, IDUA, PCDHB10, LOC440173, ETV3, NEFL, MBOAT2, KIR3DL1, AGGF1, LRIG1, ESYT2, FYB2, RAB2B, HBD, GIMAP1-GIMAP5,
IFI44, OR2T4, APLF, CEP70, MTG2, RBM26, NR2F6, CDK11B, CHCHD5, GSTO2, PCBP1-AS1, METTL18, PCDHB6, NFE2, MFSD6L, MIR4756, HEXIM2, MIR4442, FUCA1, MYO5A, MRM1, FOXS1, H4C13, ERAP1, PMEPA1,
GNAS-AS1, PIWIL2, DNM3OS, LOC401320, CPA6, MIR486-1, PPP2CB, MRPL35, OSTM1, LGR6, GCC2, PCOTH, GCHFR, COL12A1, CNTNAP1, LRRC58, PDXK, PDZD7, LNPEP, ASB9, PTGER2, FAM167A, SHISAL2A, CCNA2, RABEPK,
GRHL3, HEXA, PIP5KL1, FITM1, DNM1L, MIR3622A, KCNT2, GSTA4, MIR196A1, MIR4636, MICOS13, GMNN, MIR4794, SLC66A1, FBXW8, ENHO, EVA1B, DNM1, F11, MIR4726, CARD9, LRRC38, CMTM2, LIM2, PIGV,
MB21D2, FLJ37201, TMEM250, F3, ACTR1A, LCA5L, ERI1, KRT18, MIR1185-1, PDE3B, PNPLA8, HNRNPA1P10, MIR769, OLAH, KIAA0753, CYB5R5, ATE1, GOLPH3, CSNK1D, MIR2277, B4GALNT3, NAA25, RAB5C, KCTD11, NAP1L2,
BUB3, PILRB, LRG1, NACC2, MYO1B, NPR2, KCNH4, HDGF, CPEB2, OR51B2, RFC1, PLEKHA1, EEF1B2, PUS7L, RFX5, MIF4GD, NKAIN2, PCNX1, H2AC17, AADAT, GART, KRT75, MAPK8IP3, IFI27L1, MARCHF8,
LRRIQ3, REX1BD, HIP1R, MAPT, PIGN, MIR3666, GZF1, CPAP, NDUFS4, ITFG1, CNPY3, OR2AP1, IL4I1, CAB39, PLEKHA2, ADRA1A, GALNT9, ABHD17B, CD40, ENY2, PRICKLE2, JAKMIP1, PER2, EGLN3, GP2,
DRC3, AMOTL2, MBTPS2, HNRNPR, SYNE3, FXYD5, HDDC2, B4GALT3, N4BP2, LY75-CD302, NDUFB7, MTRR, MRGPRG, KIF5C, KRT13, CACNG7, MTMR9, FLYWCH1, MISO1, MTHFSD, H4C1, CHPF2, PPP1R21, ARFGAP1, LOC100506730,
LOC645166, MIR200C, MIR4644, APOC4, CCL7, RIOX1, DKK3, CRTC2, HINFP, EXOC2, ERP29, HIGD2A, EXOSC9, HDAC10, LY6S-AS1, EPHA2, GIGYF2, LRCH4, MIR4633, PPIA, BASP1, COX8A, ELMOD2, ING4, MIR1973,
MED8, FAM111A, PIK3R2, EDN2, PARVA, KLHDC9, PRPF40B, MALSU1, KIF5A, CAAP1, GSKIP, ACER2, GPR162, ODAD1, LCE6A, LCE2D, RAVER1, GMPR2, IFIT1, CDKN1C, ADIG, LMO7, NEDD1, MIR3936HG, CDH5,
RIGI, LOC100129520, DARS1, IFT140, ARL14, NME4, CRISPLD1, INTS3, AAAS, FBXL4, AP4B1, AEN, CDCA8, FBXO21, ALG9, IL5RA, MAMLD1, PALS1, BTN2A1, FLNB, CXCR5, MIR3146, RBL2, KRTAP4-8, NOP10,
MIR4646, DNAJC1, PICALM, RAB11A, NOLC1, NBPF1, LTA4H, HNF1A-AS1, FMO4, GPR142, MESP2, MIR3150A, MFN1, BMP8A, C5orf24, BAG2, FA2H, PPP2R5B, LOC283299, PCM1, KHDRBS2, PIM2, LMOD3, LOC100128531, CENPP,
RBM18, RBMS3, PCNAP1, PRSS27, MOGS, HYAL4, PAXIP1, OR8B12, ATP10D, KLHDC3, NMU, HMGN1, CNP, MAGEB4, PSMB8, MIR615, KIAA1217, ADGRG1, LY96, JAGN1, IL1RAP, BAG4, DDX17, ANKRD40, ESPNP,
MIR1272, MIR573, MCF2L, CLN5, RASSF9, PAPOLA, SANBR, MORC1, BRWD1, MIR4317, CENPU, CDC40, CETN3, ATN1, B3GNT5, CFAP53, BNIP2, EPHX1, BEND3, LDHA, MBNL2, MAGI3, ARAP1, ITGB1, CEMP1,
PJA2, LRRC42, C17orf58, AIM2, DNAAF3, GALNT10, MCMDC2, MCM2, NUP133, MAPKAPK5, CLIC2, CHTF8, RAB11B, NUP210P1, LRRN3, PIK3R1, AKAP10, MIA3, ETAA1, GDF1, B9D1, NRXN2, ATP7B, LMNB1, PPP1R9B,
DNAJC7, TAFA4, RFX1, PRKCQ, PHLPP2, LZTS3, DNAJC3, OR1F2P, HTATIP2, OR10A4, LRRC24, HECTD3, IL22, RER1, PLXNB1, NUDC, PQBP1, LCP2, DEK, CATSPERD, KRTAP13-2, SELENOI, LOC440700, MIR92B, PSMD7,
FOXO1, LRRTM4, LYRM9, CIMIP5, CKLF, NBPF15, E2F7, ARL6IP1, HCFC1, MIR4695, ABCC1, FCRL6, AGL, ADAMTSL2, OR1F1, WASHC2A, PRELID1, HOXB2, H2AX, CRYGA, RELL1, CYB5R1, NBPF10, HYCC2, RBM38,
GAK, CSRP1, MTARC2, ORMDL2, MIR636, ARID5A, MIR7-1, CORO1C, RAB40C, PINK1, DBIL5P, MIR302C, GPX7, IFT38, NAGA, OR2T11, DIDO1, MYG1, BORCS7-ASMT, FANCF, ABCA5, FAM186A, ACY1, EPO, NDUFS1,
KRTAP11-1, BOLA1, POGLUT1, CLDN16, REG4, LAD1, GIT2, ECHDC2, MIR129-1, DTX4, COX15, GLI4, CENPM, C17orf67, ETV1, PHTF1, GPBP1, ACSM3, MIR3655, FLVCR1, CIROZ, SLF2, CENPO, PKN1, ACBD3,
PGRMC1, OAF, IL32, HEXD, MOCS3, IL15, NCBP3, PLPP6, FAU, GPR151, METTL22, CCDC32, IQCB1, BLM, NUCLEOLIN, ABCC2, COPS7B, FBXW12, NLRP3, DCTN4, INCENP, KIF1A, PPIL2, IGF2BP1, GATAD2A,
ESCO2, FARSB, FCSK, EFTUD2, DDX42, MREG, MIR3122, ESAM, PRRC2C, NUGGC, CMTM1, FRG1, BORA, INTS8, OVCA2, GPRASP1, SLC66A1LP, GRPEL1, ANGPTL6, ECHDC1, MYH7B, CIT, KRT15, AGTRAP, LOC63930,
CCDC169, ARHGEF2, AAR2, ARHGAP4, AMELX, KLF1, CHMP6, MIR4273, PROSER1, H2AC20, PEMT, ARHGAP5-AS1, KIF13A, INSM1, PCDHA11, ACBD7, NUP210, PTP4A3, BET1, LOC100289511, DYNC2LI1, PHYKPL, MIR545, KRTCAP2, GCN1,
GSK3B, FAM149B1, NOP16, MORN4, MAVS, C8B, LOC100130992, ATP6V0A2, CBR3, C1S, CHGA, MIR4727, HYPK, ITGB2, EXOC6B, LPAR2, MTNAP1, RAB23, PNPO, GULP1, MRNIP, CRYBB2P1, C11ORF48, SPMIP3, MARVELD1,
CLASP2, ARL2BP, HPCA, PHF19, BCAS4, CLDN6, ANO8, MPRIP, BRCC3, LIMCH1, LAMTOR3, AQP4, KEL, FOXD2, ATP5PB, MCMBP, EFCAB7, NPLOC4, C3orf62, PGRMC2, CLDN22, POLR1E, PMPCB, OR2A14, RBM12B-AS1,
ATP6V1E2, MRI1, EIF2AK3, DDHD2, KMT2C, GSX2, CYP1B1, ARL4C, NPC2, LINC00615, GMPS, PDK1, KCTD21, NUP98, DAD1, CCNQ, CCDC51, HYAL2, OLR1, CCR1, MIR4799, NUP210L, MIR744, KDM4A, MTIF2,
GPR108, HADHB, EMP1, EHD2, NEDD8-MDP1, EIF3M, NUP50, SNHG29, GYG1, OR5T1, C3orf52, HES7, APOO, RMC1, ALDH1A2, HROB, FKBP8, PTGR1, DST, MYT1, MON1A, LOC283693, NELFCD, ANKRD2, CNOT6L,
NANS, PDCD5, HES1, FABP5, ABLIM1, CKAP5, MTNR1B, DHX38, LOC100271832, BCL2L12, MMAB, SLIRP-OT1, COA3, GNAZ, GTPBP4, LOX, DIPK1A, GPX4, CELSR2, PRH1-PRR4, GBP1, MIR1322, HOOK3, LRIT2, DNAJA1,
ANO10, FBXL17, GLYAT, GLRX5, MATR3, KRTAP20-2, C1orf146, DDA1, FBXO22, CRIM1, PRIM1, MIR663B, ITGB1BP1, MIR4423, MYO1G, ELOVL6, LRATD2, CRNKL1, OIP5, NFYA, RAB5IF, LOC388553, MIR4663, FADD, FAM168B,
ELF5, PENK, PPFIBP2, PPP1R2, PTK2, CAPN11, FZD5, HACL2, IRAG1-AS1, LINC02909, ELP5, LOXL3, KLHL8, ALAD, CAHM, MIR3921, CFAP410, ARFRP1, PLEKHG3, OR8B4, NDST1, KLHL25, KCTD20, KANK3, AFTPH,
CCPG1, KLHL3, FAM13A, MIR1178, RESF1, CPSF4, LDAH, RARA, CD200, OPA1, MIR23A, IQCC, LST1, LHX4, KCNH8, CYC1, LRGUK, TLCD3A, PCLAF, IFNAR2, LDLRAD1, MRM2, LOC100507156, OR10H4, MERTK,
MYCNOS, PPIL1, PLEC, HOXC5, GAL3ST4, AWAT2, CCER1, KLHL35, QTMAN, TASOR2, R3HCC1, KLHDC7A, DCTN3, OR2T6, MIR4521, CFL1, FCHO2, MIR4471, DQX1, LRSAM1, GINS1, ACTL10, EIF3F, BCAP29, NKIRAS1,
BCAS2, NLGN2, HIGD1C, FKBP9, C14orf93, DMBX1, FLT3, HSBP1, MIR3130-1, BACE1, HSD17B4, PTGS2, ARB2BP, PRR34, MIR3188, ABCF3, LINC02897, HLA-DMA, LRRC63, BMERB1, PRMT3, OBSL1, ACLY, NOP9, CUTA,
EIF4H, LSM14A, MIX23, B3GNT1, ESPNL, ICMT, B3GALT2, MIR1224, ATP6V1G2, PDE6D, MUC16, CARS1, ATP6V0A4, EMID1, PYGO2, LRRC41, ACYP2, DMTF1, CANT1, HSPA2, RUMY4, ATF7IP2, ACOT2, HTR3C, DMAP1,
KRTAP23-1, MKNK1, MICU1, BCL7A, CBX3, ADGRF1, BHLHA15, RALGAPA1, LMO1, C6orf120, PDRG1, DHX9, KIF23, EFCAB13, RAB5B, GOLIM4, DCP1B, EXOC3L2, CEP95, CBR4, PRSS8, MFHAS1, FIS1, ASXL1, ATP5ME,
MLH3, MIR4441, ANKRD13C-DT, DPY30, QKI, NISCH, PSMA3, PGPEP1, IRF9, AMDHD1, LEMD1

Gene set: MAFK
v-maf avian musculoaponeurotic fibrosarcoma oncogene homolog K. The developmentally regulated expression of the globin genes depends on upstream regulatory elements termed locus control regions (LCRs). LCRs are associated with powerful enhancer activity that is mediated by the transcription factor NFE2 (nuclear factor erythroid-2). NFE2 recognition sites are also present in the gene promoters of 2 heme biosynthetic enzymes, porphobilinogen deaminase (PBGD; MIM 609806) and ferrochelatase (FECH; MIM 612386). NFE2 DNA-binding activity consists of a heterodimer containing an 18-kD Maf protein (MafF, MafG (MIM 602020), or MafK) and p45 (MIM 601490). Both subunits are members of the activator protein-1 superfamily of basic leucine zipper (bZIP) proteins (see MIM 165160). Maf homodimers suppress transcription at NFE2 sites.[supplied by OMIM, Nov 2008] (NCBI Entrez Gene Database, 7975)
Link: http://www.ncbi.nlm.nih.gov/gene/7975
